mitotic DNA replication maintenance of fidelity
Candida parapsilosis CDC317, Gene Ontology annotations

Any maintenance of fidelity that is involved in mitotic cell cycle DNA replication.

Identifier: GO:1990505
Synonyms: maintenance of fidelity involved in mitotic cell cycle DNA replication; maintenance of fidelity involved in mitotic DNA replication
Parent terms: is a cell cycle DNA replication maintenance of fidelity; is a mitotic cell cycle process; part of mitotic DNA replication
Child terms with annotated genes: mitotic recombination-dependent replication fork processing (8)
Aspect: biological process
Evidence codes: IEA electronic annotation

Genes annotated directly (1):
- CPAR2_402350 (translocase): acts upstream of or within, IEA

Further genes annotated to more specific terms (8):
CAC2, CPAR2_206520, CPAR2_405610, PIF1, RAD50, RAD51, RPN10, SMT3
